Organism: Mus musculus
Source: miEAA, GO Annotations indirect mature

microRNAs (3):
- mmu-miR-3071-5p
- mmu-miR-216a-5p
- mmu-miR-5119

microRNA set: low voltage-gated calcium channel activity (GO:0008332)
